retinal dysplasia
Homo sapiens, Harmonizome dataset HPO Gene-Disease Associations

The presence of developmental dysplasia of the retina. (Human Phenotype Ontology, HP_0007973)

Link: http://compbio.charite.de/hpoweb/showterm?id=HP:0007973
Set type: phenotype
Association: gene-phenotype associations by mapping disease genes to disease phenotypes
Measurement: association by data aggregation

Genes (12):
- FKTN (fukutin)
- B3GNT1
- PDE6D (phosphodiesterase 6D)
- RXYLT1 (ribitol xylosyltransferase 1)
- NDP (norrin cystine knot growth factor NDP)
- LARGE1 (LARGE xylosyl- and glucuronyltransferase 1)
- POMGNT1 (protein O-linked mannose N-acetylglucosaminyltransferase 1 (beta 1,2-))
- TUBB (tubulin beta class I)
- INPP5E (inositol polyphosphate-5-phosphatase E)
- CRPPA (CDP-L-ribitol pyrophosphorylase A)
- POMT1 (protein O-mannosyltransferase 1)
- POMGNT2 (protein O-linked mannose N-acetylglucosaminyltransferase 2 (beta 1,4-))
